Gene list: PMC8019201 F3
Species: Homo sapiens
Database: Enrichr library PFOCR Pathways 2023
Study: PMC8019201
Set type: genes read from a pathway figure of a published paper
Resource: https://pfocr.wikipathways.org/

Genes (12):
- AR (androgen receptor)
- EZH2 (enhancer of zeste 2 polycomb repressive complex 2 subunit)
- GATA4 (GATA binding protein 4)
- JAK3 (Janus kinase 3)
- MYC (MYC proto-oncogene, bHLH transcription factor)
- RELA (RELA proto-oncogene, NF-kB subunit)
- RELB (RELB proto-oncogene, NF-kB subunit)
- RORA (RAR related orphan receptor A)
- STAT3 (signal transducer and activator of transcription 3)
- TF (transferrin)
- TRF
- TRIM28 (tripartite motif containing 28)
